Organism: Homo sapiens
Source: KEA3, STRING.bind library
Content: physical partners from STRING

Interacting proteins (28):
IGDCC4, PRTG, ARF1, RAC1, GNAQ, RAC2, FNDC1, EFNB2, CDC42, IGDCC3, GNA15, GNA11, EPHB2, EFNB1, NCK1, NTN1, MAPKAPK5, NCK2, EFNB3, NEO1, HAP1, SDK2, MAPK6, HTT, RAC3,
DCC, GNA14, DLG4

Kinase: KALRN (kalirin RhoGEF kinase)
